Organism: Homo sapiens
Source: miEAA, GO Annotations indirect mature

microRNAs (387):
hsa-let-7a-3p hsa-let-7a-5p hsa-let-7b-3p hsa-let-7b-5p hsa-let-7c-5p hsa-let-7e-5p hsa-let-7f-1-3p hsa-let-7f-2-3p hsa-let-7f-5p hsa-let-7i-3p hsa-let-7i-5p hsa-miR-1-3p hsa-miR-100-5p hsa-miR-101-3p hsa-miR-103a-3p hsa-miR-106a-5p hsa-miR-106b-5p hsa-miR-10a-5p hsa-miR-10b-5p hsa-miR-1179 hsa-miR-1185-1-3p hsa-miR-1185-2-3p hsa-miR-1200 hsa-miR-1202 hsa-miR-122-5p
hsa-miR-1226-3p hsa-miR-1229-3p hsa-miR-1234-3p hsa-miR-124-3p hsa-miR-1245b-3p hsa-miR-1248 hsa-miR-127-5p hsa-miR-1271-5p hsa-miR-1273h-3p hsa-miR-1275 hsa-miR-1276 hsa-miR-1277-5p hsa-miR-128-3p hsa-miR-1283 hsa-miR-1285-5p hsa-miR-129-5p hsa-miR-1294 hsa-miR-1295a hsa-miR-1298-3p hsa-miR-1301-3p hsa-miR-1303 hsa-miR-1307-3p hsa-miR-130b-3p hsa-miR-138-5p hsa-miR-142-3p
hsa-miR-143-5p hsa-miR-145-5p hsa-miR-148a-3p hsa-miR-148b-3p hsa-miR-149-5p hsa-miR-151a-3p hsa-miR-16-5p hsa-miR-17-5p hsa-miR-181b-5p hsa-miR-182-5p hsa-miR-183-3p hsa-miR-183-5p hsa-miR-185-5p hsa-miR-186-5p hsa-miR-187-5p hsa-miR-188-5p hsa-miR-18a-5p hsa-miR-190a-3p hsa-miR-191-3p hsa-miR-192-3p hsa-miR-193b-3p hsa-miR-194-5p hsa-miR-196a-5p hsa-miR-197-3p hsa-miR-1972
hsa-miR-1976 hsa-miR-19a-3p hsa-miR-19b-3p hsa-miR-200b-3p hsa-miR-200c-3p hsa-miR-2053 hsa-miR-206 hsa-miR-20a-5p hsa-miR-20b-5p hsa-miR-2110 hsa-miR-214-5p hsa-miR-216a-5p hsa-miR-218-5p hsa-miR-221-3p hsa-miR-222-3p hsa-miR-224-3p hsa-miR-2392 hsa-miR-23a-3p hsa-miR-24-3p hsa-miR-2467-3p hsa-miR-25-3p hsa-miR-26a-5p hsa-miR-26b-5p hsa-miR-27a-3p hsa-miR-28-5p
hsa-miR-29a-3p hsa-miR-29b-3p hsa-miR-29c-3p hsa-miR-302c-5p hsa-miR-3064-5p hsa-miR-3065-3p hsa-miR-3074-3p hsa-miR-30a-5p hsa-miR-31-5p hsa-miR-3126-3p hsa-miR-3128 hsa-miR-3133 hsa-miR-3135b hsa-miR-3139 hsa-miR-3143 hsa-miR-3150b-3p hsa-miR-3154 hsa-miR-3163 hsa-miR-3176 hsa-miR-3179 hsa-miR-3191-5p hsa-miR-3194-5p hsa-miR-320a-3p hsa-miR-320e hsa-miR-324-3p
hsa-miR-324-5p hsa-miR-326 hsa-miR-329-5p hsa-miR-330-3p hsa-miR-331-3p hsa-miR-335-5p hsa-miR-338-3p hsa-miR-33a-5p hsa-miR-33b-5p hsa-miR-340-3p hsa-miR-340-5p hsa-miR-3529-3p hsa-miR-3605-5p hsa-miR-3611 hsa-miR-3613-3p hsa-miR-3617-3p hsa-miR-3652 hsa-miR-3658 hsa-miR-3662 hsa-miR-3678-3p hsa-miR-3680-3p hsa-miR-3682-5p hsa-miR-3686 hsa-miR-3688-3p hsa-miR-374a-5p
hsa-miR-374b-5p hsa-miR-376c-3p hsa-miR-378a-3p hsa-miR-378a-5p hsa-miR-382-3p hsa-miR-383-3p hsa-miR-3912-3p hsa-miR-3914 hsa-miR-3919 hsa-miR-3928-5p hsa-miR-3944-5p hsa-miR-3972 hsa-miR-3973 hsa-miR-410-3p hsa-miR-412-3p hsa-miR-421 hsa-miR-4260 hsa-miR-4271 hsa-miR-4272 hsa-miR-4282 hsa-miR-4289 hsa-miR-429 hsa-miR-4316 hsa-miR-432-3p hsa-miR-4324
hsa-miR-4328 hsa-miR-4424 hsa-miR-4430 hsa-miR-4436a hsa-miR-4438 hsa-miR-4446-3p hsa-miR-4450 hsa-miR-4452 hsa-miR-4454 hsa-miR-4464 hsa-miR-4477a hsa-miR-4492 hsa-miR-4496 hsa-miR-4498 hsa-miR-4503 hsa-miR-450a-2-3p hsa-miR-450b-5p hsa-miR-4511 hsa-miR-4525 hsa-miR-455-3p hsa-miR-4633-3p hsa-miR-4635 hsa-miR-4653-3p hsa-miR-4660 hsa-miR-4662a-3p
hsa-miR-4665-3p hsa-miR-4665-5p hsa-miR-4668-5p hsa-miR-4676-5p hsa-miR-4698 hsa-miR-4699-5p hsa-miR-4700-3p hsa-miR-4710 hsa-miR-4717-5p hsa-miR-4720-5p hsa-miR-4721 hsa-miR-4723-5p hsa-miR-4725-3p hsa-miR-4742-3p hsa-miR-4748 hsa-miR-4751 hsa-miR-4756-3p hsa-miR-4778-5p hsa-miR-4784 hsa-miR-4789-3p hsa-miR-4789-5p hsa-miR-4799-3p hsa-miR-484 hsa-miR-491-5p hsa-miR-493-3p
hsa-miR-493-5p hsa-miR-496 hsa-miR-498-5p hsa-miR-499a-3p hsa-miR-499b-3p hsa-miR-5000-3p hsa-miR-5001-5p hsa-miR-5009-5p hsa-miR-5010-5p hsa-miR-5011-5p hsa-miR-503-5p hsa-miR-504-3p hsa-miR-5047 hsa-miR-505-3p hsa-miR-506-3p hsa-miR-507 hsa-miR-5088-3p hsa-miR-5088-5p hsa-miR-5191 hsa-miR-5195-3p hsa-miR-519d-3p hsa-miR-520g-3p hsa-miR-520h hsa-miR-522-3p hsa-miR-524-3p
hsa-miR-525-3p hsa-miR-526b-3p hsa-miR-526b-5p hsa-miR-532-5p hsa-miR-544a hsa-miR-544b hsa-miR-548a-3p hsa-miR-548aa hsa-miR-548ac hsa-miR-548ae-3p hsa-miR-548ah-3p hsa-miR-548aj-3p hsa-miR-548am-3p hsa-miR-548ap-3p hsa-miR-548aq-3p hsa-miR-548ar-3p hsa-miR-548az-3p hsa-miR-548az-5p hsa-miR-548b-3p hsa-miR-548bb-3p hsa-miR-548c-3p hsa-miR-548d-3p hsa-miR-548e-3p hsa-miR-548e-5p hsa-miR-548f-3p
hsa-miR-548h-3p hsa-miR-548j-3p hsa-miR-548l hsa-miR-548n hsa-miR-548q hsa-miR-548t-3p hsa-miR-548t-5p hsa-miR-548x-3p hsa-miR-548z hsa-miR-551b-5p hsa-miR-557 hsa-miR-5571-5p hsa-miR-5572 hsa-miR-5587-5p hsa-miR-5588-5p hsa-miR-561-5p hsa-miR-5681a hsa-miR-5683 hsa-miR-5692a hsa-miR-5692b hsa-miR-5692c hsa-miR-5693 hsa-miR-5697 hsa-miR-5698 hsa-miR-5702
hsa-miR-575 hsa-miR-590-3p hsa-miR-605-5p hsa-miR-606 hsa-miR-6073 hsa-miR-6083 hsa-miR-6126 hsa-miR-6132 hsa-miR-615-3p hsa-miR-626 hsa-miR-634 hsa-miR-644a hsa-miR-6499-3p hsa-miR-6500-5p hsa-miR-6501-3p hsa-miR-6504-3p hsa-miR-6504-5p hsa-miR-6507-3p hsa-miR-6510-3p hsa-miR-6510-5p hsa-miR-6514-3p hsa-miR-6514-5p hsa-miR-652-3p hsa-miR-6716-5p hsa-miR-6738-3p
hsa-miR-6751-5p hsa-miR-676-5p hsa-miR-6770-5p hsa-miR-6772-5p hsa-miR-6776-3p hsa-miR-6780b-5p hsa-miR-6782-3p hsa-miR-6787-3p hsa-miR-6790-3p hsa-miR-6792-5p hsa-miR-6801-5p hsa-miR-6803-5p hsa-miR-6806-3p hsa-miR-6811-3p hsa-miR-6821-3p hsa-miR-6822-3p hsa-miR-6828-5p hsa-miR-6830-5p hsa-miR-6836-5p hsa-miR-6844 hsa-miR-6847-5p hsa-miR-6857-5p hsa-miR-6864-5p hsa-miR-6866-3p hsa-miR-6868-5p
hsa-miR-6870-3p hsa-miR-6870-5p hsa-miR-6872-3p hsa-miR-6876-3p hsa-miR-7-1-3p hsa-miR-7-2-3p hsa-miR-708-5p hsa-miR-7107-5p hsa-miR-7109-5p hsa-miR-7111-5p hsa-miR-7151-3p hsa-miR-744-5p hsa-miR-7515 hsa-miR-758-3p hsa-miR-760 hsa-miR-762 hsa-miR-766-3p hsa-miR-767-5p hsa-miR-7855-5p hsa-miR-7856-5p hsa-miR-802 hsa-miR-8058 hsa-miR-8063 hsa-miR-8076 hsa-miR-8084
hsa-miR-891a-3p hsa-miR-9-5p hsa-miR-92a-2-5p hsa-miR-92a-3p hsa-miR-92b-3p hsa-miR-93-3p hsa-miR-93-5p hsa-miR-937-5p hsa-miR-944 hsa-miR-9500 hsa-miR-96-5p hsa-miR-98-3p

microRNA set: histone H2A acetylation (GO:0043968)
